GO term: L-glutamine metabolic process
Species: Sus scrofa
Database: Gene Ontology annotations
Description: The chemical reactions and pathways involving glutamine, 2-amino-4-carbamoylbutanoic acid.
Identifier: GO:0006541
Synonyms: glutamine metabolism
Parent terms: is a proteinogenic amino acid metabolic process
Child terms with annotated genes: L-glutamine catabolic process (6); L-glutamine biosynthetic process (2)
Aspect: biological process
Evidence codes: IBA biological aspect of ancestor; IEA electronic annotation; ISS sequence or structural similarity

Genes annotated directly (4):
- CAD (carbamoyl-phosphate synthetase 2, aspartate transcarbamylase, and dihydroorotase): involved in, IEA; IBA
- CPS1 (carbamoyl-phosphate synthase 1): involved in, IEA; IBA
- GLUD1 (glutamate dehydrogenase 1): involved in, ISS
- UCP2 (uncoupling protein 2): involved in, IEA; ISS

Genes annotated directly: involved in, IEA (12):
GMPS, ASNS, GGH, GFPT2, ASNSD1, CTPS2, GFPT1, SIRT4, GLS2, PPAT, CTPS1, GLS

Further genes annotated to more specific terms (6):
- A0A8W4FIF9
- ALDH18A1 (aldehyde dehydrogenase 18 family member A1)
- GLUL (glutamate-ammonia ligase)
- GOT2 (glutamic-oxaloacetic transaminase 2)
- PYCR2 (pyrroline-5-carboxylate reductase 2)
- PYCR3 (pyrroline-5-carboxylate reductase 3)
